Organism: Homo sapiens
Source: miEAA, miRWalk Pathways mature

microRNAs (121):
- hsa-miR-769-3p
- hsa-miR-137-3p
- hsa-miR-296-3p
- hsa-miR-30b-5p
- hsa-miR-1256
- hsa-miR-15b-5p
- hsa-miR-18a-5p
- hsa-miR-10a-5p
- hsa-miR-339-5p
- hsa-miR-146a-5p
- hsa-miR-181a-5p
- hsa-miR-671-5p
- hsa-miR-100-5p
- hsa-miR-146b-5p
- hsa-miR-96-5p
- hsa-miR-124-3p
- hsa-miR-125b-5p
- hsa-miR-28-3p
- hsa-miR-423-5p
- hsa-miR-98-5p
- hsa-miR-26b-3p
- hsa-miR-3619-5p
- hsa-miR-15a-5p
- hsa-miR-24-3p
- hsa-miR-30c-5p
- hsa-miR-196a-5p
- hsa-miR-365a-3p
- hsa-miR-361-5p
- hsa-miR-19b-3p
- hsa-miR-103a-3p
- hsa-miR-128-3p
- hsa-miR-33a-5p
- hsa-miR-93-5p
- hsa-miR-766-3p
- hsa-miR-199a-5p
- hsa-miR-29b-3p
- hsa-miR-378a-5p
- hsa-miR-615-3p
- hsa-miR-135a-5p
- hsa-miR-17-5p
- hsa-miR-409-3p
- hsa-miR-383-5p
- hsa-miR-7-5p
- hsa-miR-106b-5p
- hsa-miR-221-3p
- hsa-miR-769-5p
- hsa-miR-30a-5p
- hsa-miR-375-3p
- hsa-let-7e-5p
- hsa-miR-550a-5p
- hsa-miR-215-5p
- hsa-miR-203a-3p
- hsa-miR-335-5p
- hsa-miR-181b-5p
- hsa-let-7b-5p
- hsa-miR-210-3p
- hsa-miR-92a-3p
- hsa-miR-324-5p
- hsa-miR-320c
- hsa-miR-760
- hsa-miR-31-5p
- hsa-miR-23b-3p
- hsa-miR-185-5p
- hsa-miR-1301-3p
- hsa-miR-99b-3p
- hsa-miR-106b-3p
- hsa-miR-30e-5p
- hsa-miR-222-3p
- hsa-miR-130b-3p
- hsa-miR-26a-5p
- hsa-miR-130a-3p
- hsa-miR-149-5p
- hsa-miR-186-5p
- hsa-let-7a-5p
- hsa-miR-21-5p
- hsa-miR-145-5p
- hsa-miR-125a-5p
- hsa-miR-378a-3p
- hsa-miR-301a-3p
- hsa-miR-484
- hsa-miR-17-3p
- hsa-miR-101-3p
- hsa-miR-1908-5p
- hsa-miR-33b-5p
- hsa-miR-26b-5p
- hsa-let-7c-5p
- hsa-miR-92b-3p
- hsa-miR-204-5p
- hsa-miR-9-5p
- hsa-miR-18a-3p
- hsa-miR-183-5p
- hsa-miR-377-3p
- hsa-miR-138-5p
- hsa-miR-504-5p
- hsa-miR-320a-3p
- hsa-miR-652-3p
- hsa-miR-19a-3p
- hsa-miR-708-5p
- hsa-miR-99a-5p
- hsa-miR-331-3p
- hsa-miR-744-5p
- hsa-miR-143-3p
- hsa-miR-1225-3p
- hsa-miR-27a-3p
- hsa-miR-3934-5p
- hsa-miR-16-5p
- hsa-miR-758-3p
- hsa-miR-423-3p
- hsa-miR-342-3p
- hsa-miR-877-3p
- hsa-miR-193b-3p
- hsa-miR-373-3p
- hsa-miR-196b-5p
- hsa-miR-192-5p
- hsa-miR-197-3p
- hsa-miR-132-3p
- hsa-miR-155-5p
- hsa-miR-34a-5p
- hsa-miR-1-3p
- hsa-miR-223-3p
- hsa-miR-1229-3p

microRNA set: WP15 selenium
